Organism: Mus musculus
Source: miEAA, miRTarBase mature

microRNAs (6):
- mmu-miR-329-3p
- mmu-miR-362-3p
- mmu-miR-466f-3p
- mmu-miR-466q
- mmu-miR-467f
- mmu-miR-669c-3p

microRNA set: Trpc6
